Organism: Homo sapiens
Source: Gene Ontology annotations
Aspect: biological process
Evidence codes: IDA direct assay; IEA electronic annotation; IMP mutant phenotype; ISS sequence or structural similarity

Genes annotated directly (8):
- ASPH (aspartate beta-hydroxylase): involved in, IDA PMID:21062895
- ABCC9 (ATP binding cassette subfamily C member 9): involved in, IMP PMID:24439875; ISS; IEA; ISS PMID:26621776
- NT5E (5'-nucleotidase ecto): involved in, IDA PMID:25644539
- TRPC3 (transient receptor potential cation channel subfamily C member 3): involved in, IDA PMID:21062895
- KCNJ11 (potassium inwardly rectifying channel subfamily J member 11): involved in, IDA PMID:15583126; IDA PMID:18073297
- ENPP1 (ectonucleotide pyrophosphatase/phosphodiesterase 1): involved in, IDA PMID:25644539
- P2RX7 (purinergic receptor P2X 7): involved in, IDA PMID:9038151; IEA
- P2RX4 (purinergic receptor P2X 4): involved in, IDA PMID:9016352; IEA

Genes annotated directly: involved in, IEA (7):
- FBN1 (fibrillin 1)
- P2RX1 (purinergic receptor P2X 1)
- P2RX2 (purinergic receptor P2X 2)
- P2RX3 (purinergic receptor P2X 3)
- P2RX5 (purinergic receptor P2X 5)
- P2RX6 (purinergic receptor P2X 6)
- PKLR (pyruvate kinase L/R)

Complexes and other annotated entities (1):
- Inward rectifying potassium channel complex, Kir6.2-SUR2A: involved in, IMP PMID:24439875; ISS; ISS PMID:26621776

Further genes annotated to more specific terms (15):
- CIB2 (calcium and integrin binding family member 2)
- P2RY2 (purinergic receptor P2Y2)
- P2RY11 (purinergic receptor P2Y11)
- P2RY12 (purinergic receptor P2Y12)
- TRPM4 (transient receptor potential cation channel subfamily M member 4)
- RYR3 (ryanodine receptor 3)
- PDXP (pyridoxal phosphatase)
- HSP90B1 (heat shock protein 90 beta family member 1)
- TAF1 (TATA-box binding protein associated factor 1)
- SOD1 (superoxide dismutase 1)
- P2RY1 (purinergic receptor P2Y1)
- SSH1 (slingshot protein phosphatase 1)
- TOP2B (DNA topoisomerase II beta)
- P2RY4 (pyrimidinergic receptor P2Y4)
- TRPV1 (transient receptor potential cation channel subfamily V member 1)

GO term: response to ATP
Any process that results in a change in state or activity of a cell or an organism (in terms of movement, secretion, enzyme production, gene expression, etc.) as a result of an ATP (adenosine 5'-triphosphate) stimulus.
Identifier: GO:0033198
Synonyms: response to adenosine 5'-triphosphate; response to adenosine triphosphate
Parent terms: is a response to purine-containing compound; is a response to organophosphorus; is a response to oxygen-containing compound
Child terms with annotated genes: cellular response to ATP (18)
